# negative regulation of growth of symbiont in host

Organism: Homo sapiens
Source: miEAA, miRPathDB GO Biological process mature

microRNAs (1):
- hsa-miR-34a-5p
